# cey-1 (CSD domain-containing protein) (part 3 of 3)

Organism: Caenorhabditis elegans
Source: TF2DNA, genes with a predicted binding site upstream

Predicted targets, continued:
T02B11.4, C32B5.7, asna-2, Y52D5A.2, F22E5.20, F14D7.3, dna-2, F07A11.1, F29C4.4, C41G11.1, chil-6, cal-4, Y58A7A.3, gmps-1, F10D7.5, aho-3, unc-97, C16C8.8, lrk-1, R186.8, Y47G6A.7, fbxb-61, mom-1, srg-66, F01D5.10,
nhr-158, W08E12.7, mrpl-2, elt-6, tag-329, W08E12.4, nhr-46, srx-35, ncs-2, srh-135, K03H1.13, atg-4.1, Y39B6A.27, ifa-4, glb-21, acbp-4, glam-2, tig-2, C44H9.5, gur-3, nhx-9, dpr-1, D1007.3, unc-52, Y11D7A.19,
R53.8, smz-1, srsx-18, rde-1, C42D8.1, srh-77, cyp-32B1, fbxa-30, Y73F8A.35, gly-4, ugt-23, memb-1, T06H11.5, nssp-72, paqr-1, srh-51, T13F2.6, btb-1, rplp-2.2, aex-5, amt-3, R12C12.10, rps-2, T19E7.6, F47B8.10,
F44E2.10, Y48G10A.1, mrp-1, K07D4.4, hot-9, cil-7, best-2, C16A3.5, hrpa-2, egl-38, srx-115, eif-3.J, C44B7.5, srg-39, Y45F10D.2, F16B12.5, K06G5.3, C02E7.10, sre-19, rbr-2, B0524.4, ncx-6, wts-1, nduv-2, tbce-1,
Y54G2A.10, nmtn-1, C09D4.3, dpy-26, tyr-3, K05F1.1, F27C1.1, cnc-2, F42A10.9, F22H10.1, W09C3.8, snt-6, abts-1, Y45F3A.5, F17E9.15, Y105C5A.12, algn-8, dock-11, ZC513.1, dsc-1, F19C6.3, cdkl-1, ZK892.6, agt-1, cutl-18,
clec-247, txt-11, idpp-13, slcf-1, clip-1, ttr-18, henn-1, Y39A3A.3, nhr-194, F49C5.9, C01C4.3, ces-1, tam-1, dhhc-4, B0261.5, lron-6, C47E12.14, skpo-1, F26D10.13, inx-7, EEED8.12, nhr-266, Y46H3C.4, best-17, pitr-1,
try-10, col-79, T24D5.6, fic-1, aco-1, rotr-1, F54A3.2, W05E10.5, sprp-4, nhr-49, Y40C7B.1, K10C3.4, F02C12.2, gpc-1, ges-1, scly-1, dhhc-12, pbrm-1, B0001.4, K09C4.5, B0563.7, tdo-2, H13N06.7, F49C12.4, mdt-17,
skpt-1, T15D6.11, nhr-269, gsto-1, gly-20, T06G6.3, pat-6, F22E12.3, nfx-1, F25D1.3, C25D7.10, act-2, ceh-92, F38A5.8, chmp-7, C37C3.2, F56F4.3, R02F2.6, clec-56, clc-25, F01G10.5, npr-10, unc-54, spe-46, K08H10.6,
C01B7.5, scc-2, K02F6.1, madf-11, C39D10.7, soem-1, sqt-2, F07F6.8, cwf-19L2, best-23, col-147, bgnt-1.7, dlc-1, Y81B9A.3, F54D10.5, srh-236, C15H11.10, K12H4.5, F30A10.3, H21P03.10, bec-1, F41G4.4, Y18D10A.4, set-25, xbx-1,
txt-5, cnd-1, Y60A3A.23, fcmt-1, igdb-2, T02G6.3, div-1, fbxc-14, cyp-25A3, apt-9, Y49E10.16, grl-30, Y22D7AL.7, C54D2.6, sra-7, srv-7, cest-24, mnr-1, nhr-178, srlf-12, smc-5, sor-3, F34H10.1, nra-1, upp-1,
faah-4, F44E2.7, gei-13, frm-5.1, Y39G8B.2, dpm-1, T24H10.5, col-101, drl-1, cyp-29A3, K07A1.13, shc-3, F58B4.5, C04F12.8, clec-227, C40C9.3, F21D5.6, C27B7.9, lgc-55, srh-137, C28D4.8, C34B4.3, R05G9R.1, Y39F10C.3, B0403.6,
F46B6.13, Y39H10A.1, spe-10, C48D5.3, mrpl-50, Y9C12A.1, pgm-2, ZC455.1, Y4C6A.1, fbxb-20, mlt-10, inx-15, Y57G11C.1144, R11.3, F55B11.7, cls-1, F53E10.5, M110.10, R10E12.2, H12D21.9, lev-9, vha-4, W03F11.5, eef-1A.1, eol-1,
F48C1.9, rbm-5, srh-36, W04G3.11, F09C6.14, F36A2.10, C56G3.2, C31H5.6, nhr-82, nlp-28, math-29, spas-1, srh-220, F43G6.8, Y6B3B.7, ugt-55, mif-4, T28H10.1, F38B2.2, Y46G5A.7, T23G7.3, chin-1, gst-27, clec-245, col-122,
atg-16.2, srj-25, tbx-34, F35D11.3, H24K24.2, fbxa-64, B0336.7, jmjd-5, ZC116.1, F31D4.5, E02H9.2, C02F12.5, F32D8.12, srw-32, ins-26, F33D11.10, F08F8.6, srlf-7, AC3.5, str-166, F16C3.4, cyp-29A4, ugt-18, nhr-185, F08A7.1,
lurp-1, F58H1.6, srx-88, Y67A10A.15, cyp-13A6, F02C12.3, clec-207, ppm-1.D, F16B12.7, C02D5.2, npr-43, grl-25, twk-14, mig-39, igcm-2, cdk-14, C07A9.12, Y49F6B.14, Y38A10A.11, srab-14, vps-45, ins-19, sago-2, fnci-1, F01F1.14,
Y5H2B.3, Y82E9BL.6, T25E4.2, pfk-1.2, hum-2, C24H11.2, col-174, nkat-1, emr-1, cor-1, Y73B3A.8, gst-14, Y48D7A.1, Y54F10BM.13, ZK856.5, gcy-11, R05G6.5, B0034.5, E03H4.8, K10D11.3, C17C3.6, 21ur-14777, T20D4.17, hot-7, fbp-1,
col-119, idhg-1, T04F3.5, thn-5, lips-15, acox-1.4, Y106G6H.9, ZK354.3, H14N18.4, C50H2.4, H01G02.4, F19C6.4, hcp-4, C44B12.3, nlp-21, mlt-7, M151.3, fem-3, srt-13, tag-229, T02E1.8, Y59E1B.2, C46E10.9, F20G2.6, aldo-2,
ZK973.9, itsn-1, hlh-2, lnp-1, K07A1.15, fcho-1, aars-2, clec-208, F52G3.3, W05B5.1, nmr-1, dhcr-7, T02E1.6, T28F4.4, nssp-88, Y116A8C.33, W05B2.2, nhr-204, srb-16, hlh-13, lin-37, C09F9.2, F56D5.2, Y55D5A.1, ZK637.14,
C03B1.6, C37A5.3, him-18, ule-2, lev-8, nhr-274, F21D5.5, R03H10.5, wdr-37, nhr-211, T24A6.7, F40G9.12, dhs-18, sipa-1, col-44, F44E2.4, fkh-2, Y39B6A.30, srh-142, cyp-13A7, T25G12.6, Y43F11A.4, hif-1, W02D7.8, fbxb-84,
K11E8.7, F14E5.2, pgp-12, acp-1, rbg-2, rsy-1, F37H8.7, Y106G6H.16, gcy-25, B0304.4, R74.2, T10B11.6, srv-28, clec-221, chst-1, ugt-37, sec-61.G, puf-4, ceh-62, jac-1, T21C9.11, C08F8.9, twk-29, unc-23, nxnr-1,
F23D12.3, sra-38, Y66D12A.24, rabr-1, Y47G6A.18, che-7, icp-1, fbxc-11, F55H12.3, nspg-6, maf-1, glb-4, F36H9.8, F13H8.6, F09E10.6, swt-3, clec-98, F22F1.3, ucr-11, pde-1, dve-1, srw-79, cpin-1, Y60C6A.2, T06G6.6,
nhr-179, srh-23, K08D8.4, let-611, ptc-3, R05A10.1, pes-2.1, C06E1.11, fbxa-73, srh-45, F02E9.10, scd-1, rpb-3, M176.5, rbm-25, pigq-1, nssp-35, ekl-7, D1007.8, R04A9.7, sdz-19, clec-214, Y82E9BR.9, asah-1, Y49F6B.8,
bus-2, T04C12.8, srg-59, clec-256, mnm-2, srr-2, grl-18, C01B7.3, fbxb-93, swah-1, D2007.3, cyh-1, C05C8.7, F40G9.18, T21C9.9, tmem-184, fig-1, B0393.7, ttc-39B, C34H4.2, srd-39, B0261.6, srz-70, lys-2, hbs-1,
C26B9.7, efn-3, mab-5, D1081.5, casy-1, srw-142, gid-8, M116.5, dylt-1, C05C12.6, C40A11.6, pals-1, arrd-23, F46G11.6, exo-3, D1053.3, K09F6.9, F14D7.18, stl-1, nck-1, W05G11.2, ugt-40, F57H12.6, C03B8.3, K10D11.6,
umps-1, F42A8.1, math-39, lact-2, R74.8, twk-42, F47B7.3, Y110A2AL.1, emc-1, W01D2.3, ced-12, F52D10.4, srz-56, F52C6.12, irld-35, K12G11.6, rpb-9, tric-1B.1, T20D4.10, K06A1.2, lad-2, sri-69, zyg-8, obr-4, mog-5,
K08D8.10, srj-45, coa-5, C55A6.7, dbd-19, str-172, Y53G8AL.3, F53B6.7, M03D4.4, Y57G11B.2, col-111, F31F7.3, Y39G10AR.9, C56C10.11, H39E20.1, gck-1, cth-1, F41H10.12, F53G12.9, F46E10.3, sfxn-5, T10G3.4, fbxb-12, ZC239.20, mthf-1,
try-13, otub-3, srj-53, R13A5.15, mab-20, copz-1, R11D1.4, tram-1, F17A2.13, fbxa-76, pry-1, Y13C8A.2, R11A5.6, spe-4, srbc-68, Y106G6G.1, bath-21, F27E5.7, F41C3.1, C06B3.1, wrb-1, wago-2, col-37, cyp-29A2, F14B6.2,
abu-12, pxl-1, nol-10, klu-2, kel-1, mbd-2, F07A5.4, T21H8.5, Y67H2A.10, F16B3.3, mca-1, F54D12.9, prpf-4, srh-27, nstp-3, cav-1, fbxc-44, Y54E2A.4, C50F4.10, rpoa-12, ZC204.13, amx-1, dnj-5, vha-6, twk-7,
ppt-1, dap-3, F32D1.11, dod-23, F36H2.5, clec-87, ctr-9, twk-24, srab-2, F20A1.4, K09H11.6, R04B5.7, C16C2.4, lgc-28, col-43, R07C12.1, R11A8.1, F46F5.12, Y75B8A.8, xnp-1, B0303.14, syx-16, zipt-13, C36B7.8, F32D8.13,
C35A5.4, lido-6, ceh-93, nap-1, gtnt-1, Y71F9AL.9, F22B3.10, C05D9.9, C52E2.2, eif-3.B, Y39G10AR.11, sri-63, C10A4.1, nphp-4, pes-2.2, pud-1.2, nspg-13, F22B3.7, col-184, msrp-5, F19B10.6, F08C6.5, Y110A7A.7, cox-6C, gogo-1,
F16B4.4, daf-5, T26F2.1, C31E10.5, col-48, Y8A9A.3, idpp-16, asg-2, psa-3, acr-9, fbxa-134, T28C6.10, Y26E6A.3, C55C3.8, nssp-67, Y52B11A.19, clec-112, cwn-1, Y105C5B.5, Y67D8B.3, prhg-1, test-1, ZK154.6, Y73F8A.1159, srx-38,
hsp-16.11, cas-2, ptp-5.2, srsx-34, hpo-39, W05F2.4, zfp-1, Y38E10A.17, T20D3.11, C06A5.12, frm-1, K09D9.1, T20G5.9, smg-2, F35H12.7, irld-65, nhr-35, C09E7.5, prdm-14, C04E6.8, C06E2.5, C01G5.5, meg-2, ZK1025.8, C33B4.5,
Y44A6C.1, tbp-1, F46B3.15, his-7, F09C6.16, T07C4.12, T01C4.8, epg-8, math-34, W09D10.5, xtr-2, mfsd-10, F14B4.1, gpa-10, C46H11.10, VC5.1, daf-4, C37C3.12, R04B3.2, W01A8.8, T27C5.12, C13A2.9, Y37F4.7, somi-1, unc-61,
srp-6, xpf-1, cpg-20, F54D5.23, tif-1A, sre-31, ZK863.8, Y5H2A.1, C02B10.3, par-3, F59A7.11, rps-24, C02F5.10, cca-1, rde-11, chtb-1, srz-18, dop-6, H10E21.5, R12E2.6, fbxc-43, Y40B10A.4, T23F4.1, T15B12.1, col-81,
ife-4, lsy-2, B0025.4, T06E4.5, nhx-2, txt-10, R11G1.1, T16G1.2, W01B6.5, dmd-3, T28D6.4, T13G4.5, sri-25, fbxc-35, mus-81, F32H2.7, bam-2, sql-1, W03F9.4, gld-2, F49D11.4, C06C3.7, mig-6, T26H10.2, B0361.9,
ced-10, srx-93, srbc-57, C08F8.13, C07D8.6, usp-33, clh-1, pgp-2, gip-1, nas-10, abt-1, K08C9.2, glct-4, ZC239.5, dph-5, C53A3.3, nssp-91, pole-2, K07H8.9, T24E12.10, F21C10.9, Y71A12C.2, F10E7.11, spp-13, rba-1,
arrd-1, C39B5.10, F53F4.1, R01E6.7, dhs-7, T07H6.4, H31G24.1, gnrr-1, nhr-80, rnf-121, Y39A3CR.5, Y18H1A.2, chil-23, fbxc-12, tbx-9, srj-39, spp-1, cytb-5.2, B0281.3, K09C6.10, daf-42, emb-5, K09H9.8, B0554.7, ctf-8,
clec-191, rpn-7, lron-12, F41C6.6, C26C6.8, suca-1, slfl-4, nipi-4, tyra-2, Y116F11B.14, sre-41, T23F6.5, suex-1, aipl-1, cyp-33C2, nlp-16, duo-1, F38A6.5, sre-8, Y95B8A.2, nabp-1, Y37F4.6, Y116A8C.24, cest-2.1, F28H7.3,
sqt-1, F44D12.10, K11D12.12, ZK353.10, W09B7.1, D2030.12, cdr-2, Y51A2D.8, C54C8.3, cct-5, fipr-24, T17A3.12, myrf-2, best-3, ppm-2, H40L08.3, slc-36.5, B0285.6, clec-130, clec-39, lam-2, algn-13, nhr-7, elpc-3, mbk-1,
dsl-3, C46E10.8, gtf-2E1, srx-4, T19B10.12, avr-14, col-91, cle-1, sri-57, fbxa-39, maph-9, grif-1, lmtr-5, dct-9, unc-13, try-15, icd-1, B0454.8, Y57G7A.5, Y111B2A.9, F30A10.2, C25F9.14, smcl-1, fzr-1, F59E12.9,
tmc-2, ifb-1, F13H8.11, unc-37, mif-3, dnj-22, ego-1, irld-16, C34D1.4, wht-5, srh-138, scl-19, K07F5.6, T07A5.1, memi-2, ifas-1, nstp-9, T05A8.1, lgc-54, col-77, F16H6.5, teg-1, zig-9, T22F7.1, K12H6.12,
nyn-3, wrt-1, nlp-58, cyy-1, gopc-1, T22F3.10, usip-1, T22B7.3, R12C12.7, mlp-1, dpff-1, C14E2.1, blos-7, arc-1, taf-12, tsp-1, fah-1, skr-14, prg-2, B0454.26, spp-9, F47B7.6, gtf-2E2, C53B7.3, C25A11.1,
ndx-4, fbxa-24, K08B4.7, nhr-209, paic-1, asp-9, sun-1, lpl-1, pqn-78, Y97E10AR.8, serp-1.2, K08D9.9, exc-14, clec-24, K07C5.2, mans-2, asp-2, W05F2.8, twk-2, T22C1.9, sem-2, ceh-40, ttm-2, Y47H9C.9, grl-29,
his-19, dyrb-1, ZK39.10, gana-1, pik-1, str-93, nhr-6, atl-1, R07E5.4, col-98, K05F1.9, R08A2.2, puf-3, idpc-3, elks-1, Y32B12B.2, C25F6.1, dbd-5, chil-12, Y73B6BL.22, cnp-2, flp-20, srw-69, fog-1, C23G10.10,
mrps-11, C53D5.1, tpxl-1, elpc-4, pitr-4, dsh-1, xbx-3, F47D2.11, R07B7.9, K12C11.7, F21D5.3, gpcp-1, C06H5.13, ceh-99, C02G6.3, srw-98, F14F3.5, srb-17, F43C1.5, srz-29, klp-12, ZK1290.14, snr-7, tbc-14, Y71A12B.12,
nsf-1, T12D8.5, F13D11.3, C36B1.14, F38B6.6, Y59A8B.26, clik-3, K08D12.3, K02C4.2, math-22, kvs-1, far-5, C06G4.6, H03G16.6, Y80D4G.1, Y39H10B.3, Y43F8B.24, mcm-10, ZK783.3, Y19D10B.1, C17H11.5, D2096.5, K10C8.4, dhhc-13, lido-5,
nlp-68, cpg-4, let-716, bmk-1, zhp-2, ins-18, C03B1.1, saeg-1, C32E8.4, clc-18, K12H4.6, C39B5.14, T09F5.12, twnk-1, F49A5.10, unc-7, gst-42, acs-7, F01G12.1, srsx-21, sig-7, C18D11.10, R08C7.8, Y32F6B.1, mls-1,
ima-3, F11D5.6, mrp-8, C54C6.7, C17G1.2, T02E1.7, bgnt-1.4, spp-15, mig-1, srj-19, mrpl-22, cpn-4, D1053.4, C04B4.5, eri-1, btb-11, glr-2, K06H6.6, K07A1.4, lact-9, F26F12.5, W09H1.1, rol-1, Y48G8AR.3, enee-1,
unc-82, str-254, K02D10.4, npr-13, T07F12.4, pqn-39, sur-6, tank-1, clec-76, mec-10, tbx-11, ifc-2, F59A1.13, gcy-20, gfi-1, F53G2.3, sym-4, F43C11.2, gldi-9, F16C3.3, T02B11.8, vab-3, gba-3, nssp-25, ZK1321.4,
T08G3.11, F54E4.2, C44C10.10, his-21, F37A8.1, smd-1, abu-5, zgpa-1, C45E5.1, F37C4.7, tmd-2, mps-4, CC8.1, F26E4.2, C24A3.4, npp-8, F55H2.8, F27C1.2, F40C5.1, srw-55, selt-1.2, Y102A11A.1, ZK593.2, T12A2.3, F53C3.6,
srj-33, anp-1, C49A9.6, spv-1, cutl-19, qui-1, twk-46, oig-2, gtnt-39, gfrl-1, ser-2, str-145, str-56, F18A1.1, vit-4, Y54E10BR.2, E02H9.4, C17C3.5, Y71H2B.5, col-2, pbo-4, R151.8, F37F2.2, T04C12.9, mam-3,
clec-259, irld-57, M01B12.4, dim-1, nlg-1, nssp-8, W01A11.7, K06H7.2, C56G2.9, tin-44, F31F6.2, snr-4, T09F5.1, ZK185.5, oac-46, unc-73, mlc-7, Y46G5A.39, lbp-6, srx-67, srsx-5, W10D9.2, ntp-1, atg-4.2, R09E10.13,
Y53C12A.8, bpnt-1, chts-1, R05G6.4, R13D11.10, cho-1, lgc-47, frpr-1, K03B4.9, tyms-1, C25E10.12, algn-11, nhr-283, unc-112, Y48G1C.7, C46F11.4, W05F2.3, fbxa-42, K01D12.9, set-9, flh-1, Y18D10A.2, asm-2, Y47D3A.13, F53A9.6,
T05C1.1, dylt-2, col-173, tos-1, adsl-1, imph-1, str-3, jun-1, R01E6.2, Y39B6A.43, C09D4.6, C09B8.3, csnk-1, Y43F8C.11, sri-74, K12B6.9, T28B8.1, Y18D10A.3, acox-1.3, tmed-1, K05C4.7, atg-5, C18E3.1, ctf-4, grl-22,
Y43F8C.18, Y73F4A.1, T05F1.2, srw-109, C05D11.13, R10D12.7, cec-5, T25G12.13, adah-1, R03E9.2, clec-168, C26E6.1, srh-97, lin-39, F12F6.8, C34E11.7, F52F10.2, str-19, C06A1.7, F16G10.5, glb-17, prmt-7, C26B9.5, srg-27, C50E10.2,
gtnt-26, irld-28, mzt-1, numr-1, lron-9, Y57G11B.5, srb-5, C28D4.5, srw-120, H06H21.8, pqn-76, pst-1, Y7A5A.9, T22C1.12, F46B3.8, C54D10.4, wago-5, unc-34, epac-1, zim-2, F53B6.4, ZC84.1, F13G3.12, lipl-6, Y47D3A.34,
nhr-219, inx-12, slc-17.4, chs-2, irld-26, C02F5.2, pigt-1, Y65B4A.4, F02D8.1, F54C8.6, Y47D3A.14, srt-23, pdr-1, C30E1.3, C38D9.13, bgnt-1.2, Y51H4A.22, col-19, mdmh-35, nhr-166, eak-4, sst-20, M7.8, Y53F4B.14, W07G4.5,
emc-2, fbxa-97, F13G3.10, mppe-1, T05H10.8, R10D12.10, W06D11.2, gmap-2, B0491.6, T26C12.2, rpl-27A, gtnt-57, Y38F2AR.6, F21G4.5, srt-26, unc-22, H19J13.2, txt-6, C46F11.5, D1007.15, clec-206, twk-20, T05A1.5, igdb-3, oac-19,
vps-22, srz-19, F26D2.16, C56A3.5, pqn-13, mpz-4, Y48G9A.6, hic-1, srh-39, srw-48, cyc-2.2, duox-2, R05D11.9, best-1, sptl-3, srlf-13, srx-134, ZC247.1, icl-1, rdy-2, Y76B12C.9, C37C3.1, cisd-1, spig-4, comp-1,
cysl-4, F46B3.9, F44G4.1, Y43F11A.1, F35C5.4, cdr-6, toc-1, his-6, srh-288, ppm-1.A, F46H6.5, cah-1, Y32G9A.13, nhr-142, fbxb-31, acs-13, capg-2, ZK945.8, ZK858.5, D2096.12, ifg-1, let-2, sacy-1, D1081.11, ZK177.11,
ptr-2, nonu-1, ric-19, C11G10.1, F56A11.6, bas-1, F49E10.4, unc-83, amph-1, D2092.4, vha-18, Y34D9A.7, men-1, srz-15, M01H9.2, let-522, flp-22, twk-47, dxbp-1, R04D3.4, C13A2.2, F47B3.5, ZK637.15, ace-2, Y73B3A.3,
tcer-1, his-14, nhr-104, T14A8.2, C05G5.3, Y47A7.2, str-69, R52.4, bca-2, H01M10.2, acox-1.6, flp-13, F49H6.8, kola-2, sdz-34, Y54G11A.9, T10B11.8, T07A9.14, C25H3.14, trmt-10A, C06G1.5, C45B2.6, dlk-1, mdt-18, fog-3,
str-225, Y48G10A.2, ttr-48, W06G6.20, rmd-5, srlf-36, F10E9.10, T23F4.2, exos-7, F31C3.6, T10B5.7, clec-158, gcy-33, snb-1, srxa-19, F23B12.4, Y17G7B.23, C23H4.6, str-78, C03H5.7, nol-56, W05H12.2, lpr-2, F40F8.11, Y75B12B.3,
R02F11.3, grp-1, C18B10.6, Y116F11A.3, F23C8.3, fbxa-9, Y73C8B.1, F49H6.17, R03G5.6, uig-1, chn-1, F18E9.8, daf-37, perm-2, skpo-3, R13H4.2, Y43F8C.13, pis-1, ccep-290, srh-173, F53A9.1, haf-4, che-13, ssr-2, memo-1,
zmp-6, hop-1, srv-16, slx-1, C25H3.1, pqn-65, C18D4.4, T19D12.4, C01G10.10, warf-1, twk-43, C03B1.9, F26D2.15, F09F7.6, snb-5, sdz-21, F42A9.9, F31E8.4, rsp-7, atf-4, tbc-2, rga-6, clc-26, cgef-1, clec-148,
H10D18.5, T07D3.3, clec-219, R10E4.3, nlp-45, rps-17, F18E3.10, clc-7, col-125, VW02B12L.2, aakb-1, C52E2.3, ZK666.1, insc-1, C32H11.3, srw-30, cpt-4, R144.3, K08H2.2, C16C8.9, srt-43, clec-176, hpo-7, wbp-2, F55C9.11,
F19C7.2, fbxc-51, C27C12.3, T26C5.3, efk-1, ckb-3, Y34B4A.2, nep-8, F08B6.1, Y49G5B.1, dsh-2, dnj-29, pho-11, dars-1, his-29, F25E5.9, moc-5, sdn-1, vps-33.2, F11A10.6, zig-2, C55B6.4, F13D12.8, dpf-7, T03G6.3,
twk-34, clec-1, degt-1, Y81G3A.1, C18F10.2, F44D12.16, W07B8.3, Y32F6A.4, nlp-34, C09E7.4, Y94H6A.7, C53A3.1, chil-9, K10D2.5, ndua-13, pqn-53, gadr-4, F32H5.1, C05G5.5, mlc-6, F48C5.2, bed-2, lpd-2, Y59E9AL.4, hmp-2,
M18.3, fbxc-48, idpp-14, shc-2, mtd-1, hel-1, F17H10.4, glh-3, ceh-17, ubc-17, F35F11.3, eef-1B.2, C47E12.10, srsx-33, tns-1, C27C7.7, Y43F8B.14, vab-10, K02G10.15, nssp-48, elo-2, aph-1, srd-51, such-1, ZK177.9,
C50F2.4, atx-3, C10E2.4, gst-9, F35B3.7, swsn-7, cdo-1, srx-7, daz-1, srd-47, W04G5.3, nca-2, gly-3, W03C9.8, F28F8.7, acs-3, K11D12.8, pix-1, delm-1, F14H12.17, T26E4.10, col-126, C30F12.5, C03F11.2, T01G1.2,
fip-4, D1022.3, lron-14, C34B2.11, srt-59, miro-1, nhr-257, F15H10.12, C06C6.9, ets-8, col-129, B0563.18, F55A3.2, ZK287.7, pcca-1, nuo-2, Y38E10A.22, C03B8.2, nlp-50, B0410.3, Y73F4A.2, C27F2.4, R144.13, rei-2, srw-140,
sra-2, F26A3.1, C04F1.1, C50B8.6, F36A2.11, acl-12, T15D6.8, W05H12.4, Y45F10C.2, F42A9.6, Y45G12C.4, T01D1.8, lelo-3, C47A10.12, tag-250, srbc-29, srh-104, pgap-3, Y51B9A.6, T20F5.4, EGAP2.1, K10H10.12, Y37D8A.19, Y65A5A.1, fipr-29,
Y53F4B.18, F07C3.3, K01A6.8, sym-2, C06C6.6, rplp-0, asna-1, C05D9.4, mak-1, C02B10.6, math-6, F54E4.3, oma-2, fmo-5, acdh-3, eif-1.A, C02B10.4, irld-24, lyst-1, mrps-21, ets-4, acdh-7, lurp-2, str-130, T13F3.8,
fce-1, his-33, pcm-1, acbp-5, ser-3, copd-1, R05H5.7, Y116F11B.2, smp-2, sol-1, aakg-1, cfz-2, Y106G6H.14, lir-1, gnrr-2, tex-2, fbxc-29, E04F6.10, C45B11.9, ZK180.5, srbc-16, chil-1, idpp-6, K10D3.6, pbs-3,
bus-28, C54D10.10, wdr-20, sftb-2, T16H12.1, F46A8.5, tbx-42, sqr-1, thoc-5, dhs-17, clec-136, sec-11, srz-44, C24H10.4, npr-29, K12H6.9, T28A11.20, spp-3, odr-3, nhr-144, C44C11.6, Y27F2A.8, clec-124, vha-11, spig-9,
T16H12.13, taf-5, Y40H7A.4, lpr-6, trpp-10, C06B3.7, B0495.5, F38B6.3, spe-41, elt-1, F23D12.10, lec-10, nhr-20, pxn-2, F08F1.3, Y37A1B.7, ZK809.8, M28.9, F38B6.4, Y119C1B.10, F23H11.5, srx-53, cng-1, unc-58, srbc-37,
gsy-1, F18E3.11, ZK218.5, F22D3.5, W10G11.4, tlk-1, zipt-1, T07F10.3, trpp-11, ZK593.9, srx-68, Y48G10A.6, Y71H2AM.1, dsl-6, Y80D3A.8, srbc-56, sptf-3, T23D5.3, sqv-7, pqn-79, R12E2.14, C18A3.10, ntl-4, dop-3, W03D8.3,
msrp-6, sft-4, blos-4, M88.4, T05E7.1, ace-3, haf-6, hlh-12, car-1, rpl-31, F38A1.9, cylc-2, rol-6, pitp-1, oac-14, F08G5.3, cyn-5, C30A5.16, hal-2, F46C3.7, F25E2.2, ced-11, srv-10, F59A7.2, arcp-1,
F16H6.4, tin-13, C16B8.3, unc-115, cogc-6, fbxb-24, srz-85, fbxa-148, C34E11.2, R09E10.2, T08G5.1, gst-19, iff-2, cnc-11, sdz-36, btb-19, psme-4, Y56A3A.31, tag-290, zig-5, kin-16, B0495.9, T26C5.4, ZC204.6, Y116A8C.37,
nhr-210, Y41C4A.21, dpy-6, F28B3.10, sek-1, Y116A8C.25, T22E5.7, K09E2.3, T22F7.3, F46H5.7, ceh-38, ZK402.1, mask-1, prg-1, fbxb-1, clec-101, nep-1, Y22D7AL.6, tmem-39, B0511.6, sea-1, F52E1.17, srw-134, igdb-1, sri-73,
glb-2, ZK418.7, F53A2.1, Y53G8AM.2, Y39E4B.6, pmp-5, gcy-28, lron-8, R13D11.11, K07F5.12, C31E10.1, tmyb-1, F53A9.7, ref-1, C06E8.5, ndnf-1, B0024.4, Y39A3CL.7, cyp-33E1, K03B4.2, mau-2, hosl-1, D2096.13, T24A6.1, F36D3.5,
dmd-10, str-45, F54F7.8, cysl-3, cyn-13, F02E11.3, H04M03.3, ech-1.2, glb-16, H28G03.3, cdc-42, lec-5, mdt-30, uba-5, ZC376.8, F29G9.1, Y73E7A.8, gnrr-6, fkh-4, nhr-140, W02G9.4, bra-2, Y50F7A.2, C54C6.4, C31H1.2,
lrpc-1, trpa-2, sad-1, K10B4.3, hot-3, Y106G6H.6, T28B8.3, C14A6.13, F57C7.4, W06G6.10, fbxb-62, C54E10.10, E02H1.6, Y2H9A.6, T21C12.4, anoh-2, H23N18.5, F15B10.3, usp-3, hil-1, sar-1
